Disease: Experimental Autoimmune Myasthenia Gravis
Species: Homo sapiens
Database: Rat Genome Database disease ontology annotations
Description: Any autoimmune animal disease model used in the study of MYASTHENIA GRAVIS. Injection with purified neuromuscular junction acetylcholine receptor (AChR) (see RECEPTORS, CHOLINERGIC) components results in a myasthenic syndrome that has acute and chronic phases. The motor endplate pathology, loss of acetylcholine receptors, presence of circulating anti-AChR antibodies, and electrophysiologic changes make this condition virtually identical to human myasthenia gravis. Passive transfer of AChR antibodies or lymphocytes from afflicted animals to normals induces passive transfer experimental autoimmune myasthenia gravis. (From Joynt, Clinical Neurology, 1997, Ch 54, p3)
Identifier: DOID:9008286
Synonyms: EAMG; Experimental Myasthenia; Experimental Myasthenia Gravis; Experimental Myasthenias; Passive Transfer Experimental Autoimmune Myasthenia Gravis
Parent terms: is a myasthenia gravis; is a Experimental Nervous System Autoimmune Disease
Evidence codes: IDA direct assay; ISO sequence orthology

Genes annotated directly (17):
- IL15 (interleukin 15): ISO PMID:11585642
- CXCL9 (C-X-C motif chemokine ligand 9): ISO PMID:15843529
- ARPC5 (actin related protein 2/3 complex subunit 5): treatment, ISO PMID:17997938
- CXCL10 (C-X-C motif chemokine ligand 10): ISO PMID:15843529; ISO PMID:19232748
- C3 (complement C3): ISO PMID:147324; ISO PMID:17962462
- CD40LG (CD40 ligand): treatment, ISO PMID:11359850
- IL2RA (interleukin 2 receptor subunit alpha): ISO PMID:18250419
- IL4R (interleukin 4 receptor): ISO PMID:19395316
- CXCR3 (C-X-C motif chemokine receptor 3): ISO PMID:19232748
- CTSL (cathepsin L): ISO PMID:16365386
- RAPSN (receptor associated protein of the synapse): ISO PMID:19344765
- MUSK (muscle associated receptor tyrosine kinase): ISO PMID:17081697
- C6 (complement C6): susceptibility, ISO PMID:17034580
- CFB (complement factor B): treatment, ISO PMID:25355917
- IL23R (interleukin 23 receptor): ISO PMID:21193288
- CHRNA1 (cholinergic receptor nicotinic alpha 1 subunit): treatment, IDA PMID:10606626
- MYOG (myogenin): ISO PMID:1312030
